# Chromosome 13

Organism: Rattus norvegicus
Source: miEAA, miRBase Chromosomes mature

microRNAs (29):
- rno-miR-3556b
- rno-miR-214-5p
- rno-miR-181b-1-3p
- rno-miR-29c-3p
- rno-miR-3120
- rno-miR-194-5p
- rno-miR-1843b-5p
- rno-miR-350
- rno-miR-135b-5p
- rno-miR-128-3p
- rno-miR-214-3p
- rno-miR-3570
- rno-miR-664-2-5p
- rno-miR-199a-3p
- rno-miR-199a-5p
- rno-miR-205
- rno-miR-488-5p
- rno-miR-29b-5p
- rno-miR-181a-5p
- rno-miR-664-3p
- rno-miR-3473
- rno-miR-181a-1-3p
- rno-miR-128-1-5p
- rno-miR-29b-3p
- rno-miR-1843b-3p
- rno-miR-29c-5p
- rno-miR-135b-3p
- rno-miR-181b-5p
- rno-miR-488-3p
